Organism: Mus musculus
Source: Gene Ontology annotations
Aspect: biological process
Evidence codes: IBA biological aspect of ancestor; IGI genetic interaction; IMP mutant phenotype

Genes annotated directly (5):
- Lrp6 (low density lipoprotein receptor-related protein 6): acts upstream of or within, IGI with Wnt5a PMID:19795512
- Nkd1 (naked cuticle 1): involved in, IMP (part of axis elongation) PMID:11274398
- Nphp3 (nephronophthisis 3 (adolescent)): involved in, IBA
- Ptk7 (PTK7 protein tyrosine kinase 7): acts upstream of or within, IMP PMID:20704721
- Wnt5a (WNT family member 5A): acts upstream of or within, IMP PMID:17433286

Further genes annotated to more specific terms (11):
Dvl1, Dvl2, Frzb, Mesp1, Sfrp1, Sfrp2, Sfrp5, Trim28, Vangl2, Wnt11, Zfp568

GO term: convergent extension
The morphogenetic process in which an epithelium narrows along one axis and lengthens in a perpendicular axis.
Identifier: GO:0060026
Parent terms: is a morphogenesis of an epithelium
Child terms with annotated genes: convergent extension involved in gastrulation (6); convergent extension involved in axis elongation (8); convergent extension involved in organogenesis (7)
